# abnormal renal water transport

Organism: Mus musculus (genes given as human orthologs)
Source: Harmonizome dataset MPO Gene-Phenotype Associations
Set type: phenotype
Association: gene-phenotype associations from phenotyping studies of knockout mice
Measurement: association by various assays depending on phenotype

any anomaly in the directed movement of water (H2O) by the kidney (Mammalian Phenotype Ontology, MP_0011443)

Genes (9):
- ADCY6 (adenylate cyclase 6)
- AKR1B1 (aldo-keto reductase family 1 member B)
- AQP1 (aquaporin 1 (Colton blood group))
- AQP3 (aquaporin 3 (Gill blood group))
- AQP4 (aquaporin 4)
- CLDN2 (claudin 2)
- NOS1 (nitric oxide synthase 1)
- SLC12A1 (solute carrier family 12 member 1)
- SLC9A3 (solute carrier family 9 member A3)

Link: http://www.informatics.jax.org/searches/Phat.cgi?id=MP:0011443
